# memory

Organism: Bos taurus
Source: Gene Ontology annotations
Aspect: biological process
Evidence codes: IBA biological aspect of ancestor; IEA electronic annotation; ISS sequence or structural similarity

The activities involved in the mental information processing system that receives (registers), modifies, stores, and retrieves informational stimuli. The main stages involved in the formation and retrieval of memory are encoding (processing of received information by acquisition), storage (building a permanent record of received information as a result of consolidation) and retrieval (calling back the stored information and use it in a suitable way to execute a given task).

Genes annotated directly (4):
- ATAD1 (ATPase family AAA domain containing 1): involved in, ISS
- DRD1 (dopamine receptor D1): involved in, ISS
- PLCB1 (phospholipase C beta 1): involved in, IBA
- PTN (pleiotrophin): involved in, ISS

Genes annotated directly: involved in, IEA (16):
SLC8A2 CIC MAP1A SLC1A1 TUBA1A NETO1 BLOC1S6 YTHDF1 LGMN SLC8A3 ATXN1 ATXN1L KLK8 FOXO6 JPH3 CHRNB2

Further genes annotated to more specific terms (13):
- APOE (apolipoprotein E)
- CALB1 (calbindin 1)
- CAMK2N1 (calcium/calmodulin dependent protein kinase II inhibitor 1)
- CAMK4 (calcium/calmodulin dependent protein kinase IV)
- CUX2 (cut like homeobox 2)
- EGR1 (early growth response 1)
- LDLR (low density lipoprotein receptor)
- LRRN4 (leucine rich repeat neuronal 4)
- NPAS4 (neuronal PAS domain protein 4)
- NRROS (negative regulator of reactive oxygen species)
- RELN (reelin)
- RGS14 (regulator of G protein signaling 14)
- SHANK1 (SH3 and multiple ankyrin repeat domains 1)

Identifier: GO:0007613
Parent terms: is a learning or memory
Child terms with annotated genes: short-term memory (3); long-term memory (12)
